GO term: cell wall polysaccharide catabolic process
Species: Schizosaccharomyces pombe
Database: Gene Ontology annotations
Description: The chemical reactions and pathways resulting in the breakdown of cell wall polysaccharides.
Identifier: GO:0044347
Synonyms: cell wall polysaccharide breakdown
Parent terms: is a polysaccharide catabolic process; is a cell wall polysaccharide metabolic process; is a cell wall macromolecule catabolic process
Aspect: biological process
Evidence codes: IC inferred by curator; IEA electronic annotation

Genes annotated directly (5):
- adg3 (beta-glucosidase Adg3): involved in, IC
- eng1 (cell septum surface endo-1,3-beta-glucanase Eng1): involved in, IC PMID:12665550; IEA
- eng2 (endo-1,3(4)-beta-glucanase): involved in, IC; IEA
- psu1 (beta-glucosidase Psu1): involved in, IC
- psu2 (beta-glucosidase Psu2): involved in, IC
